GO term: TRAPPIII protein complex
Species: Caenorhabditis elegans
Database: Gene Ontology annotations
Description: A complex that functions in anterograde transport at the Golgi and also regulates autophagy. In yeast it includes at least the following subunits: Bet3 (as homodimer), Bet5, Trs20, Trs23, Trs31, Trs33, Trs85. TRAPPIII may include further, as yet undescribed, proteins.
Identifier: GO:1990072
Parent terms: is a TRAPP complex; part of Golgi apparatus
Aspect: cellular component
Evidence codes: IBA biological aspect of ancestor

Genes annotated directly: part of, IBA (4):
trpp-5, trpp-1, C56C10.7, trpp-8
